cysteine-type aminopeptidase activity
Saccharomyces cerevisiae S288C, Gene Ontology annotations

Catalysis of the hydrolysis of a single N-terminal amino acid residue from a polypeptide chain by a mechanism in which the sulfhydryl group of a cysteine residue at the active center acts as a nucleophile.

Identifier: GO:0070005
Parent terms: is a aminopeptidase activity; is a cysteine-type exopeptidase activity
Aspect: molecular function
Evidence codes: IEA electronic annotation

Genes annotated directly (1):
- LAP3 (bleomycin hydrolase): enables, IEA
